Organism: Homo sapiens
Source: miEAA, miRPathDB GO Biological process mature

microRNAs (48):
- hsa-miR-125a-5p
- hsa-miR-548bb-3p
- hsa-miR-138-5p
- hsa-miR-124-3p
- hsa-miR-203a-3p
- hsa-miR-1471
- hsa-miR-21-5p
- hsa-miR-3150a-3p
- hsa-miR-27a-5p
- hsa-miR-487b-3p
- hsa-miR-152-3p
- hsa-miR-200c-3p
- hsa-miR-9-5p
- hsa-miR-204-5p
- hsa-miR-6761-3p
- hsa-miR-101-3p
- hsa-miR-223-3p
- hsa-miR-4700-5p
- hsa-miR-148a-3p
- hsa-miR-6740-5p
- hsa-miR-429
- hsa-miR-29a-3p
- hsa-miR-182-5p
- hsa-miR-126-3p
- hsa-miR-451a
- hsa-miR-548h-3p
- hsa-miR-205-5p
- hsa-miR-548ac
- hsa-miR-8089
- hsa-miR-144-3p
- hsa-miR-548d-3p
- hsa-miR-133b
- hsa-miR-155-3p
- hsa-miR-130b-3p
- hsa-miR-495-3p
- hsa-miR-146a-5p
- hsa-miR-140-5p
- hsa-miR-6763-5p
- hsa-miR-155-5p
- hsa-miR-548z
- hsa-miR-4678
- hsa-miR-200a-3p
- hsa-miR-200b-3p
- hsa-miR-153-3p
- hsa-miR-130a-3p
- hsa-miR-206
- hsa-miR-1-3p
- hsa-miR-218-5p

microRNA set: negative regulation of cellular component movement
